# Storage vacuole

Organism: Homo sapiens
Source: Enrichr library Jensen COMPARTMENTS
Set type: proteins located in a subcellular compartment
Resource: http://compartments.jensenlab.org/

Genes (54):
AGA, AGFG1, ALB, AP5B1, ARSB, ARSG, ASPRV1, BNIP1, CANX, COX7A1, F9, FBN1, GIPC1, GNS, GOLPH3, GPHA2, HEXA, HHEX, IDUA, KDELR1, LAMP1, LAMP2, LGALS3, LGMN, MGAM,
MGAT4C, MYH7, MYOT, NAGLU, NLRX1, NR5A1, P4HB, PPA1, PRR16, RAB5A, REEP5, RINT1, RNF13, SCGB1A1, SCGB1D4, SEC63, SFTPB, SGSH, SMR3B, SOCS1, SORD, STX18, TFF1, TP53INP1, TYROBP,
VPS35, WNT10A, ZNF787, ZYX
